Elective mutism
Homo sapiens, Enrichr library Rare Diseases AutoRIF Gene Lists

Set type: genes associated with a disease
Resource: https://amp.pharm.mssm.edu/geneshot/

Genes (117):
- ABCD1 (ATP binding cassette subfamily D member 1)
- ABO (ABO, alpha 1-3-N-acetylgalactosaminyltransferase and alpha 1-3-galactosyltransferase)
- ABR (ABR activator of RhoGEF and GTPase)
- ACOX3 (acyl-CoA oxidase 3, pristanoyl)
- ADA (adenosine deaminase)
- ADM (adrenomedullin)
- ANG (angiogenin)
- APC (APC regulator of Wnt signaling pathway)
- APOE (apolipoprotein E)
- APP (amyloid beta precursor protein)
- ATP1A3 (ATPase Na+/K+ transporting subunit alpha 3)
- BAD (BCL2 associated agonist of cell death)
- BCR (BCR activator of RhoGEF and GTPase)
- BOLL (boule RNA binding protein)
- C3 (complement C3)
- C9orf72 (C9orf72-SMCR8 complex subunit)
- CACNA1C (calcium voltage-gated channel subunit alpha1 C)
- CARS1 (cysteinyl-tRNA synthetase 1)
- CAST (calpastatin)
- CAV1 (caveolin 1)
- CBS (cystathionine beta-synthase)
- CD19 (CD19 molecule)
- CD4 (CD4 molecule)
- CD40 (CD40 molecule)
- CHMP2B (charged multivesicular body protein 2B)
- CIC (capicua transcriptional repressor)
- CILK1 (ciliogenesis associated kinase 1)
- CIT (citron rho-interacting serine/threonine kinase)
- CNTNAP2 (contactin associated protein 2)
- COIL (coilin)
- CPM (carboxypeptidase M)
- CTSF (cathepsin F)
- DCN (decorin)
- DRD5 (dopamine receptor D5)
- ECD (ecdysoneless cell cycle regulator)
- ERAS (ES cell expressed Ras)
- F10 (coagulation factor X)
- F2 (coagulation factor II, thrombin)
- FAS (Fas cell surface death receptor)
- FMR1 (fragile X messenger ribonucleoprotein 1)
- FOXP2 (forkhead box P2)
- FUS (FUS DNA/RNA binding protein)
- G6PD (glucose-6-phosphate dehydrogenase)
- GAL (galanin and GMAP prepropeptide)
- GAN (gigaxonin)
- GDA (guanine deaminase)
- GFAP (glial fibrillary acidic protein)
- GJB2 (gap junction protein beta 2)
- GRIN2A (glutamate ionotropic receptor NMDA type subunit 2A)
- GRN (granulin precursor)
- GSS (glutathione synthetase)
- HIRA (histone cell cycle regulator)
- HLA-B (major histocompatibility complex, class I, B)
- HP (haptoglobin)
- ITCH (itchy E3 ubiquitin protein ligase)
- KARS1 (lysyl-tRNA synthetase 1)
- KY (kyphoscoliosis peptidase)
- LGI1 (leucine rich glioma inactivated 1)
- LIF (LIF interleukin 6 family cytokine)
- LUM (lumican)
- MAL (mal, T cell differentiation protein (MAL blood group))
- MAPT (microtubule associated protein tau)
- MARS1 (methionyl-tRNA synthetase 1)
- MBP (myelin basic protein)
- MECP2 (methyl-CpG binding protein 2)
- MITF (melanocyte inducing transcription factor)
- MKI67 (marker of proliferation Ki-67)
- MMUT (methylmalonyl-CoA mutase)
- MOK (MOK protein kinase)
- MOS (MOS proto-oncogene, serine/threonine kinase)
- MSC (musculin)
- MTOR (mechanistic target of rapamycin kinase)
- NAGA (alpha-N-acetylgalactosaminidase)
- NF1 (neurofibromin 1)
- NMS (neuromedin S)
- NNT (nicotinamide nucleotide transhydrogenase)
- NOTO (notochord homeobox)
- NSF (N-ethylmaleimide sensitive factor, vesicle fusing ATPase)
- OTC (ornithine transcarbamylase)
- PALM (paralemmin)
- PAX3 (paired box 3)
- PDC (phosducin)
- PIP (prolactin induced protein)
- PML (PML nuclear body scaffold)
- POLE (DNA polymerase epsilon, catalytic subunit)
- POMC (proopiomelanocortin)
- PRKN (parkin RBR E3 ubiquitin protein ligase)
- PRNP (prion protein (Kanno blood group))
- PSD (pleckstrin and Sec7 domain containing)
- PSEN1 (presenilin 1)
- PSEN2 (presenilin 2)
- PTER (phosphotriesterase related)
- QDPR (quinoid dihydropteridine reductase)
- RASA2 (RAS p21 protein activator 2)
- RHO (rhodopsin)
- RIDA (reactive intermediate imine deaminase A)
- S100B (S100 calcium binding protein B)
- SCN5A (sodium voltage-gated channel alpha subunit 5)
- SHH (sonic hedgehog signaling molecule)
- SLC26A4 (solute carrier family 26 member 4)
- SLC6A2 (solute carrier family 6 member 2)
- SMS (spermine synthase)
- SOD1 (superoxide dismutase 1)
- SOX10 (SRY-box transcription factor 10)
- SRI (sorcin)
- SRM (spermidine synthase)
- STAR (steroidogenic acute regulatory protein)
- SYNE1 (spectrin repeat containing nuclear envelope protein 1)
- TBC1D24 (TBC1 domain family member 24)
- TG (thyroglobulin)
- TLE5 (TLE family member 5, transcriptional modulator)
- TPO (thyroid peroxidase)
- TRH (thyrotropin releasing hormone)
- TYR (tyrosinase)
- WNT1 (Wnt family member 1)
- ZBTB38 (zinc finger and BTB domain containing 38)
- ZIC4 (Zic family zinc finger 4)
